Organism: Mus musculus
Source: MSigDB 2026.2.Mm, Mammalian Phenotype Ontology

Members (18):
Pkd1 Atf2 Col27a1 Col2a1 Cant1 Msx2 Ccn2 Slc35d1 Prkar1a Hspg2 Creb3l2 Ihh Hhat Sox9 Pthlh Npr2 Papss2 Chsy1

Gene set: MP_CHONDRODYSTROPHY
abnormal development of the cartilage primordia of long bones, resulting in abnormally short extremities but normal head and trunk
Exact source: MP:0002657
